Organism: Homo sapiens
Source: miEAA, NPInter precursor

microRNAs (2):
hsa-mir-30c-1, hsa-mir-181d

microRNA set: CTC-444N24.8
